Organism: Homo sapiens
Source: Human Phenotype Ontology gene annotations

Genes with this phenotype in their diseases (9):
- GJB1 (gap junction protein beta 1): X-linked progressive cerebellar ataxia (ORPHA:1175, frequent)
- NEFL (neurofilament light chain): Autosomal dominant Charcot-Marie-Tooth disease type 2E (ORPHA:99939, frequent)
- SCN11A (sodium voltage-gated channel alpha subunit 11): Primary erythromelalgia (ORPHA:90026, occasional)
- RAI1 (retinoic acid induced 1): PMP22-RAI1 contiguous gene duplication syndrome (ORPHA:477817, frequent)
- PGM3 (phosphoglucomutase 3): PGM3-CDG (ORPHA:443811, occasional)
- SCN9A (sodium voltage-gated channel alpha subunit 9): Primary erythromelalgia (ORPHA:90026, occasional)
- PMP22 (peripheral myelin protein 22): Hereditary neuropathy with liability to pressure palsies (ORPHA:640, frequent)
- SCN10A (sodium voltage-gated channel alpha subunit 10): Primary erythromelalgia (ORPHA:90026, occasional)
- DYSF (dysferlin): Miyoshi muscular dystrophy 1 (OMIM:254130); Miyoshi myopathy (ORPHA:45448, occasional)

Further genes annotated to more specific terms (53):
- AARS1 (alanyl-tRNA synthetase 1)
- ALDH18A1 (aldehyde dehydrogenase 18 family member A1)
- ARHGAP19 (Rho GTPase activating protein 19)
- ARL6IP1 (ARL6 interacting reticulophagy regulator 1)
- ATP6AP2 (ATPase H+ transporting accessory protein 2)
- ATXN3 (ataxin 3)
- BAG3 (BAG cochaperone 3)
- CADM3 (cell adhesion molecule 3)
- CCDC47 (coiled-coil domain containing 47)
- COG8 (component of oligomeric golgi complex 8)
- COX18 (cytochrome c oxidase assembly factor COX18)
- CTSA (cathepsin A)
- GBE1 (1,4-alpha-glucan branching enzyme 1)
- GNB4 (G protein subunit beta 4)
- GNE (glucosamine (UDP-N-acetyl)-2-epimerase/N-acetylmannosamine kinase)
- HARS1 (histidyl-tRNA synthetase 1)
- HINT1 (histidine triad nucleotide binding protein 1)
- HSPB3 (heat shock protein family B (small) member 3)
- HSPB8 (heat shock protein family B (small) member 8)
- KLC2 (kinesin light chain 2)
- KLHL9 (kelch like family member 9)
- MFN2 (mitofusin 2)
- MMADHC (metabolism of cobalamin associated D)
- MORC2 (MORC family CW-type zinc finger 2)
- MPV17 (mitochondrial inner membrane protein MPV17)
- MRE11 (MRE11 double strand break repair nuclease)
- NDC1 (NDC1 transmembrane nucleoporin)
- OPA1 (OPA1 mitochondrial dynamin like GTPase)
- OPA3 (outer mitochondrial membrane lipid metabolism regulator OPA3)
- PDK3 (pyruvate dehydrogenase kinase 3)
- PEX10 (peroxisomal biogenesis factor 10)
- PLEKHG4 (pleckstrin homology and RhoGEF domain containing G4)
- PMP2 (peripheral myelin protein 2)
- POLG (DNA polymerase gamma, catalytic subunit)
- POLG2 (DNA polymerase gamma 2, accessory subunit)
- RAB7A (RAB7A, member RAS oncogene family)
- REEP1 (receptor accessory protein 1)
- RFC1 (replication factor C subunit 1)
- RRM2B (ribonucleotide reductase regulatory TP53 inducible subunit M2B)
- RTN2 (reticulon 2)
- SACS (sacsin molecular chaperone)
- SCO2 (synthesis of cytochrome C oxidase 2)
- SIGMAR1 (sigma receptor chaperone 1)
- SLC25A4 (solute carrier family 25 member 4)
- SMN1 (survival of motor neuron 1, telomeric)
- SMN2 (survival of motor neuron 2, centromeric)
- SQSTM1 (sequestosome 1)
- TOR1A (torsin family 1 member A)
- TWNK (twinkle mtDNA helicase)
- VCP (valosin containing protein)
- VPS13A (vacuolar protein sorting 13 homolog A)
- WARS1 (tryptophanyl-tRNA synthetase 1)
- XK (X-linked Kx blood group antigen, Kell and VPS13A binding protein)

Phenotype: Decreased/absent ankle reflexes
Identifier: HP:0200101
Parent terms: is a Areflexia of lower limbs
Child terms with annotated genes: Absent Achilles reflex (55)
